ZNF791 (zinc finger protein 791)
Homo sapiens, TransmiR v3, ChIP-seq

Level 1: binding at a predicted promoter (3):
- hsa-mir-12136
- hsa-mir-4424
- hsa-mir-8089
